NCI-H920
Homo sapiens, Harmonizome dataset Klijn et al., Nat. Biotechnol., 2015 Cell Line Gene Mutation Profiles

disease: adenocarcinoma; non-small cell lung cancer (lung primary) (Cell Line Ontology, CLO_0008126)

Set type: cell line
Association: gene-cell line associations by mutation of gene in cell line
Measurement: single nucleotide polymorphism by microarray

Genes (405):
COL4A2, QSOX2, RANBP2, WDHD1, CNST, ALMS1, ITPR2, FOXK2, SOAT1, EPRS1, NUP107, S100PBP, GGT5, ADAMTS16, CPPED1, MUTYH, FLNA, KCNJ12, USP38, TNRC6C, STOML1, DIP2B, ALOX5, IFT88, KIF14,
NCOR2, EZH2, DNAH2, TTC19, ZSCAN5A, EFR3A, CEP70, RAI1, SLITRK6, FHAD1, MAN1A1, HELZ2, RAB4B, CDCA3, MIDN, CNRIP1, BBS1, PARP4, POLM, NINL, RBM33, SLC19A1, NFKB2, MTCL3, MTARC2,
FMR1, SPTB, FBH1, ZNF236, SLC25A46, PPP2R2C, NISCH, SWAP70, TRPM4, FAT4, RNPEP, VEGFC, ZEB2, KAT6B, CYB5R4, MARS1, PRPF40B, STAT5A, ZNF461, HCFC2, CREBBP, TASP1, COL1A2, DUSP6, MACF1,
DYRK1B, CD93, SLIT2, KANK1, TIMELESS, INTU, CLSTN1, FAR1, FAM81A, CD109, AKR1C4, IFT27, PDCD7, PLEKHH1, DUSP23, GAP43, EXOSC6, BCLAF3, KIF21A, ITGB8, FBXO4, HK1, SYMPK, CDC7, BLK,
MYBPH, UBA2, IDH3A, ADCY8, ACADS, UBR4, LRRC8B, SLC35D2, PTPRB, KCNQ5, TMEM259, SEMA3D, PPP2R1A, MTMR3, WDR3, GPR63, VWA5A, USP53, SIPA1L1, PPM1B, ZNF746, HES7, DPY19L4, AGFG2, MPP3,
IL17RA, LZTR1, ADGRL1, ZNF518A, QPRT, EFCAB13, LYAR, EXOSC2, NR2F2, RNF185, AP3M2, ERCC2, UBE2L6, ANKRD9, EXPH5, KBTBD3, BCL9L, AKR1C3, ENOSF1, ITFG1, FKRP, PPP2R3B, MYO7A, EIPR1, FBXW8,
LUM, CERCAM, TRANK1, SZT2, SDR42E1, GLB1, DECR1, MYO16, ATG4A, NUP188, PAN2, PLEKHH3, PCSK9, SCAF1, PAM, MAP9, TRIM37, DOCK7, CFAP44, ASXL2, S1PR1, RBM23, CASP8AP2, CARD6, KNTC1,
OLFML2B, EP400, AHNAK, OTUD1, NDUFS6, PCMTD2, NFE2L1, ZMIZ2, DENND1A, SH3BP5L, CGNL1, LCOR, HSPA1A, ZNF573, ZNF432, TBC1D2B, ANKRD17, LRFN3, TRIM7, TRHDE, KCNH5, CPLANE1, GLDC, EHBP1, PRRC2A,
KCNJ18, USP25, PEX1, LRRFIP1, NAV1, GTF3C1, EPS8L1, DYNC1H1, CCN1, PELI3, JARID2, SEC16A, SCEL, ABCA1, BTD, CCDC88A, NSD2, MTR, DGKI, MON1B, ABLIM1, ZNF598, GBA2, FDX1, ZNF608,
YAF2, D2HGDH, ENTREP3, WDR7, CHD6, RAB11FIP1, RIPK2, ATP1A3, DSE, KEAP1, CACNA1E, WDR5, MAN2A1, XIRP2, TRMT1L, FOCAD, CDCA2, LAMB3, STAT3, POGLUT1, ANKRD35, COQ4, ANKRD26, RECQL4, INPP5D,
IFFO1, MCM9, CCSER2, DPYD, ZBED6, COP1, BTBD3, SNAP91, RAD54L2, TPST1, PLEKHN1, SLC68A1, ABTB3, TRIP13, DYRK2, USF1, KLHL11, THEMIS2, CTSZ, PYGO2, KCNV1, ZNF37A, TMEM231, NALCN, ZNF850,
KDM5B, KAT8, IRAK1, TTLL6, USP2, PPA2, NLRP1, NT5DC1, FAM171B, XIAP, ZNF33B, TNFRSF14, PEG10, SIK3, TLN1, LSG1, ZNF568, ATXN1, ZDHHC9, USP31, BLM, GLRB, MSX1, HSPG2, VPS33A,
DAGLA, MUC16, MDM4, ATP2B1, CHST2, CTDSPL, CHIC1, RBM34, PHEX, CCZ1B, GPATCH2, VAT1, STARD7, KAT7, TRIM56, BRD9, LMAN1, FBXL4, ZNF25, UTRN, DMXL2, CRYBG2, BCOR, SACS, ZNF462,
MTDH, LRIG3, CENPF, TOGARAM1, E4F1, PLA2G4A, CCDC88C, ANKRD42, ANAPC1, GALK2, CDH3, IGFN1, SSX2IP, ATXN3, UBE4B, PARP14, DERL3, CLPX, TREML4, PPP2R3A, CALB2, CCNT2, NCBP1, ADGRB1, CHD3,
ONECUT2, ASXL1, COL11A1, HHIPL2, FAM135A, RPAP1, THSD7A, DAB2IP, FAM167A, RET, CTBP1, NIBAN2, LRP1, ZFYVE9, CDK5RAP2, SLX9, PRSS41, CRIM1, EMP2, PMS2, HDLBP, TRRAP, EML3, KCTD3, CCDC150,
AHNAK2, CTBS, SEMA3C, NCKAP1, RO60, PPP3CA, NBEA, PPM1D, GGA2, CLK1, SP100, FBN1, CARMIL2, DST, ENGASE, AFDN, DCAF4L2, CNTFR, ARPC5L, ANGEL1, PCYOX1, HACE1, WDR25, ZBTB7A, SLC9A5,
AGRN, RITA1, IFT57, CDAN1, ORC1
